Organism: Homo sapiens
Source: Enrichr library Virus-Host PPI P-HIPSTer 2020
Set type: human proteins that interact, or are predicted to interact, with a virus or viral protein
Resource: http://phipster.org/

Genes (51):
- FN1 (fibronectin 1)
- CCL15 (C-C motif chemokine ligand 15)
- CCL1 (C-C motif chemokine ligand 1)
- CCL3L1 (C-C motif chemokine ligand 3 like 1)
- CCL25 (C-C motif chemokine ligand 25)
- CCL14 (C-C motif chemokine ligand 14)
- CXCL12 (C-X-C motif chemokine ligand 12)
- CCL5 (C-C motif chemokine ligand 5)
- YWHAZ (tyrosine 3-monooxygenase/tryptophan 5-monooxygenase activation protein zeta)
- CCL24 (C-C motif chemokine ligand 24)
- CCL3 (C-C motif chemokine ligand 3)
- CXCL6 (C-X-C motif chemokine ligand 6)
- CXCL13 (C-X-C motif chemokine ligand 13)
- CCL4L1 (C-C motif chemokine ligand 4 like 1)
- GSK3B (glycogen synthase kinase 3 beta)
- PPBP (pro-platelet basic protein)
- CCL16 (C-C motif chemokine ligand 16)
- STAT1 (signal transducer and activator of transcription 1)
- PF4V1 (platelet factor 4 variant 1)
- YWHAG (tyrosine 3-monooxygenase/tryptophan 5-monooxygenase activation protein gamma)
- CXCL9 (C-X-C motif chemokine ligand 9)
- XCL2 (X-C motif chemokine ligand 2)
- YWHAQ (tyrosine 3-monooxygenase/tryptophan 5-monooxygenase activation protein theta)
- CXCL8 (C-X-C motif chemokine ligand 8)
- CCL4 (C-C motif chemokine ligand 4)
- CCL22 (C-C motif chemokine ligand 22)
- CCL13 (C-C motif chemokine ligand 13)
- CXCL5 (C-X-C motif chemokine ligand 5)
- CCL27 (C-C motif chemokine ligand 27)
- TRIB3 (tribbles pseudokinase 3)
- CCL21 (C-C motif chemokine ligand 21)
- YWHAE (tyrosine 3-monooxygenase/tryptophan 5-monooxygenase activation protein epsilon)
- STAT3 (signal transducer and activator of transcription 3)
- CCL18 (C-C motif chemokine ligand 18)
- CCL26 (C-C motif chemokine ligand 26)
- GRB2 (growth factor receptor bound protein 2)
- CDK2 (cyclin dependent kinase 2)
- YWHAH (tyrosine 3-monooxygenase/tryptophan 5-monooxygenase activation protein eta)
- CCL17 (C-C motif chemokine ligand 17)
- CX3CL1 (C-X3-C motif chemokine ligand 1)
- PF4 (platelet factor 4)
- RBL1 (RB transcriptional corepressor like 1)
- CCL23 (C-C motif chemokine ligand 23)
- SFN (stratifin)
- YWHAB (tyrosine 3-monooxygenase/tryptophan 5-monooxygenase activation protein beta)
- CCL11 (C-C motif chemokine ligand 11)
- CCL2 (C-C motif chemokine ligand 2)
- CCL19 (C-C motif chemokine ligand 19)
- CCL8 (C-C motif chemokine ligand 8)
- CXCL1 (C-X-C motif chemokine ligand 1)
- CCL7 (C-C motif chemokine ligand 7)

Set: Variola virus chemokine binding protein (gene: G5R)
